Organism: Mus musculus
Source: miEAA, GO Annotations indirect mature

microRNAs (7):
mmu-miR-1933-3p, mmu-miR-324-3p, mmu-miR-706, mmu-miR-677-5p, mmu-miR-669e-5p, mmu-miR-3074-2-3p, mmu-miR-431-5p

microRNA set: regulation of protein localization to cell leading edge (GO:1905871)
